TPR domain binding (GO:0030911)
Mus musculus, miEAA, GO Annotations indirect mature

microRNAs (30):
- mmu-miR-136-5p
- mmu-miR-149-5p
- mmu-miR-15a-5p
- mmu-miR-181a-5p
- mmu-miR-26a-5p
- mmu-miR-329-3p
- mmu-miR-342-3p
- mmu-miR-344d-3p
- mmu-miR-344e-3p
- mmu-miR-3473b
- mmu-miR-3473d
- mmu-miR-34b-5p
- mmu-miR-362-3p
- mmu-miR-362-5p
- mmu-miR-377-3p
- mmu-miR-381-3p
- mmu-miR-410-3p
- mmu-miR-466f
- mmu-miR-466f-5p
- mmu-miR-466i-3p
- mmu-miR-466l-3p
- mmu-miR-5101
- mmu-miR-539-3p
- mmu-miR-669b-5p
- mmu-miR-669f-3p
- mmu-miR-674-5p
- mmu-miR-758-3p
- mmu-miR-762
- mmu-miR-7b-5p
- mmu-miR-879-5p
